Organism: Homo sapiens
Source: Gene Ontology annotations
Aspect: molecular function
Evidence codes: IBA biological aspect of ancestor; IDA direct assay; IEA electronic annotation; IMP mutant phenotype; NAS non-traceable author statement

Genes annotated directly (6):
- SPDL1 (spindle apparatus coiled-coil protein 1): enables, IDA PMID:19468067; IBA; IEA
- CENPE (centromere protein E): enables, IDA PMID:9763420; IEA
- CLASP1 (cytoplasmic linker associated protein 1): enables, IMP PMID:12837247; IBA
- TTK (TTK protein kinase): enables, IEA
- CENPH (centromere protein H): enables, IDA PMID:11092768; IBA; IEA
- MAD1L1 (mitotic arrest deficient 1 like 1): enables, IDA PMID:18981471; IDA PMID:22351768

Complexes and other annotated entities (3):
- Chromosomal passenger complex, AURKB variant: enables, NAS PMID:17956729
- Mitotic spindle assembly checkpoint Mad1 complex: enables, IDA PMID:22493223
- Mitotic spindle assembly checkpoint MAD1-MAD2 complex: enables, IDA PMID:22898774

GO term: kinetochore binding
Binding to a kinetochore, a proteinaceous structure on a condensed chromosome, beside the centromere, to which the spindle fibers are attached.
Identifier: GO:0043515
Parent terms: is a binding
